# ProteinKinases_Frevel03_425genes

Organism: Homo sapiens
Source: GeneSigDB
Tissue: ProteinKinases
Study organism: Human
Platform: Custom cDNA Array
Source paper: PMID 12509443, Table21

Table 2. P38-independent half-lives of 425 AU-rich mRNAs Genes are named with the Unigene Database symbol and ordered alphabetically. IDs are GenBank accession numbers of the clone on the array. *  probes generated by reverse transcription-PCR. t1/2 (in minutes) was determined without p38 inhibition; calculation from three independent experiments as described in the text.

Genes (401):
ABCE1, ABR, AC012621.2, ACADM, ACADSB, ACAP2, ACTR1A, ADAM9, ADIPOQ, ADK, AFF1, AGL, AKT1, AKTIP, ALG11, ANOS1, AP3M2, AQR, ARCN1, ARHGAP29, ARHGEF7, ARHGEF9, ARPC5, ASAP2, ATMIN,
ATP1B1, ATP2A2, ATP6V0B, ATP6V1E1, ATRX, AUH, B3GNT2, B4GALT3, BCL2L2, BCLAF1, BIRC2, BIRC3, BLZF1, BMP6, BNIP3, BPNT1, BRCA2, BRD2, BSN, BTAF1, BTN2A1, BUB3, BYSL, C7, CACYBP,
CALU, CASP7, CBLN1, CBX3, CCL11, CCL16, CCT2, CD164, CD302, CD36, CDC27, CDC42, CDC7, CDK2, CDKN2D, CEP350, CHSY1, COX17, CREBBP, CREG1, CRLF3, CRTAP, CSF2, CSNK1A1, CTF1,
CUL3, CXCR4, CYCS, CYP1B1, CYP51A1, DAZ1, DBT, DDX11, DDX18, DDX3X, DDX3Y, DELE1, DENND4B, DERA, DHRSX, DHX8, DIS3, DLEU2, DMTN, DMXL1, DUSP2, DYRK1A, E2F1, EDEM1, EDN3,
EDNRB, EEF2, EGR2, EHHADH, EIF1B, EIF2AK3, EIF3J, EIF4E, EIF4G3, ENC1, ESM1, EVI5, EZH2, F2R, F3, FAM20B, FAM216A, FAM3C, FCER1G, FCMR, FKBP4, FNDC3A, FOXJ3, FUT4, G3BP2,
GABPB1, GALC, GCA, GET1, GFI1, GLO1, GLS, GMFB, GNE, GNG10, GOLT1B, GOT1, GPC1, GRB10, GTF2A2, GTF2B, GYS2, HERC3, HIF1A, HIVEP2, HK1, HTT, ID2, IDH3A, IER3,
IFI44L, IFIT5, IFNA1, IFNAR1, IFNB1, IFT88, IGF1, IL10, IL10RA, IL12B, IL17A, IL1RAP, IL2, IL3, IL4, IL5, IL6, IMPA1, IQGAP1, ITGA2, ITGAV, ITPRID2, ITSN1, JUN, KBTBD11,
KDR, KIAA0040, KIAA0232, KIF11, KLF10, KLHL2, KLHL20, KMO, KNTC1, KPNA1, KRAS, KRR1, LARS2, LEPR, LEPROTL1, LIF, LMAN1, LPL, LRP8, LTA, M6PR, MADD, MARCHF6, MATN3, MBL2,
MBTPS1, MED14, MEF2C, METAP2, MICB, MLX, MMD, MMP1, MNAT1, MPP2, MRPL33, MTHFD2, MTM1, MTMR2, MTR, MYC, MYO1E, NAB1, NAV3, NCAM2, NEK4, NEURL1, NFE2L2, NFKBIA, NMT2,
NOMO1, NOVA1, NPIPA1, NPTN, NR3C1, NR4A1, NR4A3, NR6A1, NSD2, NUAK1, OGDH, ORC6, OSGIN2, OSTM1, OTUD4, OXSR1, PAIP1, PCDHA6, PCK1, PDE4B, PDE7A, PDGFB, PDHX, PDLIM5, PER1,
PEX1, PGK1, PHACTR2, PIGN, PIK3CD, PJA2, PLAT, PLAU, PLCL1, PLK2, PLK3, PLOD2, POU6F1, PPP1R8, PPP2CA, PPP3CA, PPP3CB, PPP6R2, PRC1, PRELID3B, PREP, PRKX, PSMD10, PSMD12, PTBP1,
PTK2B, PTPN1, PTPRA, PTPRC, PWP2, RABIF, RAD21, RB1, RB1CC1, RBBP8, RCN2, REL, RGS16, RIPK2, RNF11, RNF14, RNGTT, ROR2, RUSC2, RYK, SC5D, SEMA3B, SERINC3, SERPINB2, SHOX2,
SIRPB1, SIRT1, SLC26A4, SLC2A1, SLC2A3, SLC30A9, SLC35A2, SLC39A6, SLC9A6, SLK, SMG7, SMN1, SNAP25, SNAPC3, SNX19, SPAST, SPTBN1, SRF, SRPK1, SRPRA, SRRM1, SRSF11, ST13, STAU1, STIM1,
STIP1, STK17A, STK3, STRN3, SUSD6, TACC1, TAF7, TBCC, TBP, TBX2, TCF12, TDG, THBD, THBS1, TIMM17A, TMEM243, TNF, TNFAIP6, TNFSF9, TOMM20, TOPBP1, TOX, TPD52, TPP2, TPR,
TRAF4, TRAF5, TRAPPC10, TRIM23, TRIM66, TRPM1, TSC22D2, TSNAX, TWIST1, TXNDC9, TXNRD1, UAP1, UBA2, UBAP2L, UBE2A, UBE2H, UBE2V2, UBE3C, UBL3, UGCG, UGDH, USO1, USP6, USP8, VAMP7,
VBP1, VCAN, VEGFA, VPS26A, VPS26C, VPS41, WBP4, WDR3, WDR37, WSB1, WTAP, XBP1, XPR1, YEATS4, YES1, YTHDC1, ZBTB1, ZBTB18, ZBTB43, ZBTB5, ZFX, ZMPSTE24, ZNF207, ZNF365, ZNF646,
ZSCAN12
